hsa-miR-3150b-3p
Homo sapiens, ENCORI (starBase), predicted sites supported by Argonaute CLIP-seq

Targets (1285):
AAK1, ABCA1, ABCA2, ABCA3, ABHD14B, ABHD2, ABL1, ABL2, AC004223.3, AC010422.3, AC011462.1, AC020907.6, AC068896.1, AC073508.2, AC079594.1, AC092073.1, AC097634.4, AC114490.1, AC132217.2, AC253536.7, ACAP2, ACIN1, ACP2, ADA2, ADAM17,
ADAM19, ADAMTS6, ADAMTS9, ADAMTSL1, ADARB1, ADGRG1, ADGRL1, ADIPOR1, ADNP, ADPGK, AFDN, AFF4, AGAP3, AGFG2, AGO1, AHDC1, AIF1L, AKAP11, AKT2, AL031708.1, AL049844.1, AL162417.1, AL358472.7, AL591806.2, ALDH1A2,
ALDH1L2, ALDH9A1, ALG13, ALG3, ALPL, AMER2, AMIGO1, AMMECR1, AMMECR1L, AMOTL2, ANKH, ANKRD11, ANKRD17, ANKRD27, ANKRD52, ANKS1A, ANO7, ANP32E, ANTXR2, AP001267.5, AP001931.2, AP1G1, AP1S2, AP3M1, AP3S2,
APC, APH1A, APLP2, APOLD1, AR, ARB2A, AREL1, ARF3, ARF5, ARFGEF1, ARFGEF2, ARHGEF11, ARHGEF12, ARHGEF40, ARID1A, ARID1B, ARID3A, ARID3B, ARID4B, ARIH1, ARL10, ARL6IP1, ARL6IP4, ARPIN-AP3S2, ARPP19,
ASB1, ASCL1, ASXL1, ATAD2B, ATG13, ATL2, ATN1, ATP2B1, ATP5IF1, ATP6V0D1, ATXN10, ATXN7, B4GALT3, B4GALT6, BAK1, BASP1, BAZ1B, BAZ2A, BCAM, BCAT1, BCKDHA, BCL2L2-PABPN1, BCL3, BCL9, BCL9L,
BCORL1, BICRA, BICRAL, BIRC5, BLMH, BLTP1, BMP2, BMPR2, BRD4, BRK1, BRPF1, BRWD3, BTBD10, BTG2, BTN3A2, BTN3A3, C11orf68, C11orf87, C19orf47, C1orf226, C1QTNF6, C3orf38, C8orf58, CA12, CALCOCO1,
CALM3, CALU, CAMK2D, CAMK2N1, CAMSAP2, CAMTA2, CANX, CAPN1, CARHSP1, CARNS1, CASC3, CAST, CASZ1, CBFA2T3, CBL, CBLL1, CBX2, CBX5, CBX6, CCDC127, CCDC14, CCDC25, CCDC28B, CCDC6, CCDC69,
CCDC85C, CCDC86, CCDC88A, CCND2, CCND3, CCNL2, CCNT1, CCNT2, CD109, CD34, CD47, CD93, CDC42, CDC42BPA, CDC42EP4, CDC50B, CDC7, CDCA7, CDCA8, CDK16, CDK17, CDKN1A, CDS2, CELF1, CELSR2,
CELSR3, CENPN, CEP97, CERS2, CES2, CGN, CHAMP1, CHD7, CHD9, CHLSN, CHMP7, CHP1, CIAPIN1, CIC, CIT, CLCN3, CLIC5, CLMN, CLN6, CLPB, CLSTN1, CLTC, CLVS2, CMTM4, CMTM7,
CMYA5, CNOT12, CNST, COL12A1, COL6A1, COL6A2, COL8A1, CORO1B, CORO2B, COX10, COXFA4, CPA4, CPEB2, CPLX1, CPSF7, CRAMP1, CREB1, CREB3L2, CREB5, CROT, CRTC2, CS, CSDC2, CSDE1, CSNK1A1,
CSNK1G1, CSPG5, CSRNP3, CSRP3, CTDSP1, CTDSP2, CTNNBIP1, CTNND1, CTSB, CTXN1, CUL4B, CUX1, CUX2, CXCL12, CYB561D1, CYB5B, CYP26B1, D2HGDH, DAAM2, DAG1, DAPK1, DAZAP2, DBNDD1, DBNDD2, DBNL,
DCAF11, DCP1A, DCP2, DDAH1, DDB1, DDHD2, DDT, DDX17, DDX18, DENND10, DES, DGAT1, DIAPH1, DIAPH2, DIAPH3, DICER1, DIRAS1, DKK3, DLG1, DLG3, DLG5, DLX2, DNA2, DNAJC18, DNAJC27,
DOCK5, DPAGT1, DPF2, DPP9, DPY19L1, DPYD, DRC8, DSC2, DSCC1, DTD2, DUSP16, DUSP4, DUSP7, DYRK1A, DYRK1B, DYSF, E2F2, E2F4, EAF1, EDA, EDEM1, EEF1A1, EEIG1, EEIG2, EFCAB14,
EFNB2, EGFL7, EGR1, EHF, EID1, EIF4A1, EIF4E2, EIF4G3, EIF5A, ELAPOR1, ELF3, ELK1, ELL, ELMO1, ELOF1, ELOVL4, EMP1, ENAH, ENDOD1, ENO2, ENTPD1, EP300, EPB41L5, ERAP1, ERC1,
ERF, ERG28, ERGIC1, ERGIC3, ERO1A, ESAM, ESYT1, EXOC8, EXTL2, EYA3, EZH1, EZH2, F11R, FADS2, FAIM2, FAM156A, FAM156B, FAM168A, FAM168B, FAM217B, FAM219A, FAM3A, FAM53B, FAM53C, FAM89B,
FANCA, FANCC, FBRS, FBXL16, FBXL19, FBXO27, FBXO41, FBXO46, FEM1A, FGB, FGF5, FIGN, FIP1L1, FKBP10, FKBP1A, FKBP5, FKBP8, FKTN, FLOT2, FLT1, FLT4, FMNL2, FMNL3, FNBP4, FNDC3A,
FOLH1, FOXA1, FOXF1, FOXF2, FOXJ2, FOXK1, FOXK2, FOXP1, FOXP4, FRAT2, FRK, FUT8, FXYD3, G3BP1, G3BP2, GAA, GABARAPL1, GABRA2, GALNT17, GALNT2, GARIN2, GAS7, GATA2, GATAD2B, GBF1,
GEMIN4, GET3, GET4, GFI1, GFRA1, GGA3, GHDC, GIGYF1, GIPC1, GIT1, GJB1, GLE1, GLG1, GLI3, GNAI2, GNG11, GNPDA1, GOLGA1, GOLGA8A, GOLGA8B, GPI, GPR107, GPR153, GPR156, GPR173,
GPR176, GPR63, GPRC5A, GRAMD1A, GRB10, GREB1L, GRIN2A, GRPEL2, GSK3A, GSK3B, GTF2F1, GTF3C4, GTPBP1, GTSE1, H3-3B, HCCS, HCLS1, HDGFL2, HELZ, HERC1, HHIP, HIPK2, HK2, HLA-DQA1, HMG20A,
HMGA1, HMGA2, HMGB1, HMGB3, HNF4A, HOXB8, HOXC11, HOXC13, HOXC4, HOXC8, HOXD13, HPSE, HS2ST1, HSPB6, HSPBP1, HSPG2, HTD2, HTRA1, HUWE1, IDH1, IER2, IFFO2, IFIT2, IGF1R, IGF2,
IGF2BP1, IGF2BP2, IGF2R, IGFBP5, IGFBP7, IGKC, IKZF4, IL13RA1, IL17RD, IL17RE, IMP3, IMPDH1, INA, ING3, INIP, INO80D, INPP4A, INS-IGF2, INTS3, INTS5, INTS6, IPMK, IPO5, IQCB1, IQGAP1,
IQSEC1, IQSEC2, IRF4, IRGQ, IRS4, ISLR, ISYNA1, ITGA3, ITPRID2, IVNS1ABP, JMY, JPH4, KAT7, KCNA1, KCNH8, KCNK7, KCNRG, KDELR1, KDM2A, KDM3B, KDM5C, KDM6B, KIAA1549L, KIAA1671, KIF11,
KIF13B, KIF1C, KIF3B, KIF5C, KLF16, KLF7, KLHDC4, KLHL21, KLHL24, KLK4, KMT2A, KMT2B, KMT2C, KMT2D, KMT2E, KNOP1, KPNA1, KPNA3, KPNA6, KRI1, KRT7, KRT8, KRT80, LAMC1, LAMC2,
LAMTOR1, LASP1, LCMT2, LCP1, LDLRAD3, LDOC1, LEPROT, LFNG, LGALS3BP, LHFPL2, LHFPL6, LIMK1, LMNA, LMO7, LNPEP, LPP, LRATD1, LRBA, LRP12, LRRC20, LRRC41, LRRC8A, LSAMP, LSR, LTO1,
LUZP1, LZIC, MAF, MAFF, MAGT1, MAML2, MAN2B1, MANBAL, MAP1A, MAP1B, MAP2K4, MAP3K11, MAP3K20, MAP3K21, MAP3K7, MAP3K9, MAP4, MAP4K4, MAP7D1, MAPK11, MAPK9, MAPKAPK2, MARCHF6, MARCKSL1, MARK2,
MAST2, MAST4, MAVS, MAX, MAZ, MDFIC, MDK, MED1, MED13, MED13L, MED16, MED24, MEPCE, MEST, METTL21A, MEX3A, MEX3B, MGA, MGAT4C, MICALL1, MID1IP1, MIDN, MIMS1, MINK1, MLLT1,
MLLT6, MLXIP, MMADHC, MMP16, MON1B, MPI, MPZL2, MRPL21, MRPL35, MSL1, MTAP, MTARC2, MTCL2, MTMR4, MTPN, MTSS2, MTURN, MUC1, MUL1, MX1, MYADM, MYCN, MYL6, MYO1B, MYO1C,
N4BP1, NAA20, NACC1, NAMPT, NAPA, NAV1, NAV2, NBEA, NBL1, NCAM2, NCEH1, NCK1, NCOA6, NCR3LG1, NDEL1, NDRG1, NECTIN1, NEK9, NEU3, NFAT5, NFE2L1, NFIA, NFIC, NFIX, NFKBIB,
NHERF1, NHLRC3, NHSL1, NHSL3, NID1, NKX3-1, NLGN2, NME4, NMNAT2, NOL4L, NOLC1, NOTCH2, NOVA2, NOXA1, NPLOC4, NPNT, NPTX1, NR2F1, NR2F2, NRAS, NRBP1, NRBP2, NRF1, NRN1, NRP1,
NRP2, NRXN1, NSD1, NSD2, NT5DC2, NTRK2, NTSR1, NUDT16, NUDT16L1, NUP155, NUTF2, NXF1, OAS3, OBI1, OLA1, OLFM1, OLR1, ONECUT2, OPCML, ORAI1, OSBPL1A, OTUD7B, OXCT1, P4HB, PABIR2,
PABPC1, PABPC3, PABPN1, PACS1, PAK2, PAK4, PAQR8, PARP12, PARVA, PATZ1, PBX3, PCBP2, PCDH1, PCDH10, PCDH11X, PCDHA1, PCDHA10, PCDHA11, PCDHA12, PCDHA13, PCDHA2, PCDHA3, PCDHA4, PCDHA5, PCDHA6,
PCDHA7, PCDHA8, PCDHA9, PCDHAC1, PCDHAC2, PCDHGA1, PCDHGA10, PCDHGA11, PCDHGA12, PCDHGA2, PCDHGA3, PCDHGA4, PCDHGA5, PCDHGA6, PCDHGA7, PCDHGA8, PCDHGA9, PCDHGB1, PCDHGB2, PCDHGB3, PCDHGB4, PCDHGB5, PCDHGB6, PCDHGB7, PCDHGC3,
PCDHGC4, PCDHGC5, PCID2, PCK2, PDE4A, PDGFA, PDHA1, PDLIM1, PDLIM4, PDLIM5, PDPR, PEAK1, PEAR1, PEBP1, PEDS1-UBE2V1, PFKFB3, PGAP2, PGAP4, PGAP6, PGM2, PHACTR2, PHC3, PHF12, PHF19, PHF21A,
PHF6, PHF8, PHLPP2, PIP5K1A, PITPNA, PKIG, PKN2, PKP4, PLEKHH3, PLP2, PLS3, PLSCR1, PLXNA3, PNISR, PNKD, PNMA2, POFUT4, POLDIP3, POLE3, POLR2G, POM121, POMGNT1, POMT2, POU2AF1, POU2F1,
POU2F2, POU3F3, PPARA, PPFIBP1, PPIE, PPIF, PPIG, PPME1, PPP1R3B, PPP2R2A, PPP2R5D, PPP4C, PRAG1, PRDM2, PREX1, PRKACB, PRKAG2, PRKAR1A, PRKCA, PROSER1, PROX1, PRP4K, PRPF3, PRPS2, PRR12,
PRR13, PRR14L, PRRC2C, PRRX1, PSMD11, PSME3, PTEN, PTGR3, PTMS, PTP4A2, PTPN23, PTPN9, PTPRF, PTRH1, PUM1, PWWP2A, PXN, QARS1, QKI, QSOX1, R3HDM1, RAB11FIP5, RAB18, RAB2A, RAB3B,
RAB3C, RAB40C, RAB5B, RAB6A, RAB6B, RAB7A, RACGAP1, RACK1, RAD18, RAI1, RALA, RALGAPB, RALGDS, RAPH1, RASA2, RASSF2, RB1CC1, RBBP6, RBFOX2, RBL2, RBM47, RBM8A, RBMS2, RBPMS, RC3H2,
RCOR3, RECK, RELA, REPIN1, RERE, RESF1, RETREG2, REXO1, RFFL, RFX4, RFX5, RGS16, RHOA, RHOC, RIMS3, RNASEK, RNASEK-C17orf49, RNF10, RNF145, RNF169, RNF213, RNF217, RNF4, RNF40, RNF44,
ROBO4, ROCK1, RORA, RPAP1, RPL8, RPP14, RPS6KA3, RREB1, RTN4, RTN4R, RTN4RL2, RUNX1T1, RUNX3, S100A16, S1PR1, SALL2, SAMD10, SAMD4B, SATB1, SCAF1, SCAMP4, SCN5A, SCNN1A, SCP2, SDC2,
SDF4, SEC14L1, SEC31A, SEC62, SEH1L, SEMA4G, SEMA6A, SENP5, SERTAD2, SERTAD4, SESN3, SESTD1, SETD1A, SETD1B, SEZ6L, SF1, SFN, SGK1, SH3BGRL3, SH3GL1, SH3GL2, SH3PXD2A, SHE, SHTN1, SIGMAR1,
SIN3A, SIPA1L3, SKI, SLAMF1, SLC11A2, SLC12A5, SLC16A14, SLC16A2, SLC1A2, SLC23A2, SLC25A13, SLC25A17, SLC25A29, SLC25A36, SLC25A37, SLC29A2, SLC35C1, SLC35E1, SLC35F1, SLC36A1, SLC39A1, SLC39A14, SLC39A9, SLC41A1, SLC48A1,
SLC6A17, SLC6A6, SLC7A1, SLC7A11, SLC7A2, SLC7A5, SLC7A6, SLC7A8, SLC9A1, SLF2, SMARCC2, SMARCE1, SMG1, SMG5, SMG7, SMIM29, SNAP23, SNAP91, SNRPB, SNRPC, SNX1, SNX11, SNX27, SOCS1, SOCS3,
SOCS6, SOX10, SOX12, SOX13, SOX4, SOX6, SP2, SPAG5, SPATS2, SPC24, SPEN, SPOPL, SPTBN1, SRCAP, SRCIN1, SREBF2, SRF, SRGAP1, SRPRA, SRRM2, SSH2, SSNA1, SSR2, SSU72, ST8SIA3,
STAM, STARD4, STAU1, STEAP2, STIM1, STK35, STK38, STK40, STX3, STX6, STXBP5, SUCLG2, SUGP2, SUN1, SUV39H1, SUZ12, SYMPK, SYNE1, SYNE3, SYNPO2L, SYP, SYS1-DBNDD2, SYT11, SZRD1, TACC1,
TAF9B, TANC2, TAOK1, TAOK2, TATDN2, TBC1D14, TBC1D22A, TBC1D24, TBC1D9B, TCF12, TCF4, TCP11L1, TECPR2, TEX261, TFAP2A, TFRC, TGFB2, TGIF2, TGOLN2, THAP4, THEM6, THRA, THRAP3, THRB, THY1,
TICAM1, TIMM23, TIMP3, TJAP1, TLE3, TLE4, TLE5, TLK1, TM4SF18, TMED10, TMED5, TMED8, TMEM131, TMEM164, TMEM170B, TMEM184B, TMEM245, TMEM258, TMEM98, TMOD3, TNFAIP3, TNFRSF1B, TNFSF12, TNPO2, TNRC18,
TNRC6B, TNS1, TOB1, TOB2, TOMM40, TOR2A, TP53INP1, TPD52L2, TPGS2, TRAM2, TRAPPC10, TRAPPC3, TRIM13, TRIM33, TRIM44, TRIM59, TRIM68, TRIM71, TRIM8, TRIOBP, TSC22D1, TSC22D2, TSC22D4, TSPAN14, TSPAN18,
TSPAN9, TSPYL2, TTC3, TTYH3, TUB, TUBG1, TUBGCP3, TULP4, UBAC2, UBALD1, UBE2D3, UBE2E1, UBE2H, UBE2V1, UBE2Z, UBN2, UBP1, UBR4, UBTF, UBXN4, UBXN7, UGCG, UHMK1, ULK3, UNC119B,
UNC5B, UNG, URGCP, URM1, USB1, USP11, USP12, USP31, USP36, USP9X, UTY, VAMP2, VANGL2, VAT1, VCPIP1, VLDLR, VOPP1, VPS13D, VPS37B, VPS41, VRK3, WASF1, WASF2, WDR12, WDR26,
WDTC1, WFS1, WIPF1, WIPI2, WIZ, WNK4, XIAP, XPO7, XYLB, YLPM1, YPEL3, YTHDC2, YWHAG, YWHAH, YWHAZ, Z82190.2, Z83844.1, ZBED3, ZBTB2, ZBTB4, ZBTB44, ZBTB5, ZBTB7B, ZC3H4, ZCCHC14,
ZDBF2, ZDHHC16, ZDHHC9, ZFAND5, ZFHX3, ZFHX4, ZFP36L2, ZFP90, ZFP91, ZFYVE1, ZFYVE26, ZIC2, ZMAT3, ZMYM6, ZNF141, ZNF212, ZNF24, ZNF337, ZNF444, ZNF445, ZNF561, ZNF585A, ZNF589, ZNF592, ZNF609,
ZNF618, ZNF638, ZNF644, ZNF652, ZNF703, ZNF706, ZNF721, ZNF780A, ZNF831, ZXDB
